# pantothenate transmembrane transporter activity

Organism: Sus scrofa
Source: Gene Ontology annotations
Aspect: molecular function
Evidence codes: IEA electronic annotation

Enables the directed movement of pantothenate across a membrane. Pantothenate is the anion of pantothenic acid, the amide of beta-alanine and pantoic acid; it is a B complex vitamin that is a constituent of coenzyme A and is distributed ubiquitously in foods.

Genes annotated directly (1):
- SLC5A6 (solute carrier family 5 member 6): enables, IEA

Identifier: GO:0015233
Synonyms: vitamin B5 transmembrane transporter activity
Parent terms: is a monocarboxylic acid transmembrane transporter activity; is a modified amino acid transmembrane transporter activity; is a vitamin transmembrane transporter activity
